Organism: Homo sapiens
Source: DSigDB
Evidence: text mining of abstracts

Genes named with it (1):
- PTPN1 (protein tyrosine phosphatase non-receptor type 1): PMID 22307562, 22307562, 22444684, 22444684, 23644196

Compound: 2-BROMOPHENOL
